Set: renal vesicle morphogenesis (GO:0072077)
Species: Danio rerio
Database: FishEnrichr library GO Biological Process GeneRIF
Set type: genes linked to the term through PubMed papers that mention both

Genes (15):
- 192346
- arl6 (ARF like GTPase 6)
- bbs1 (Bardet-Biedl syndrome 1)
- fras1 (Fraser extracellular matrix complex subunit 1)
- frem1a (Fras1 related extracellular matrix 1a)
- frem1b (Fras1 related extracellular matrix 1b)
- frem2a (FRAS1 related extracellular matrix 2a)
- frem2b (FRAS1 related extracellular matrix 2b)
- frem3 (Fras1 related extracellular matrix 3)
- nf2b (NF2, moesin-ezrin-radixin like (MERLIN) tumor suppressor b)
- pax2a (paired box 2a)
- pax8 (paired box 8)
- trappc11 (trafficking protein particle complex subunit 11)
- vps18 (VPS18 core subunit of CORVET and HOPS complexes)
- vps39 (VPS39 subunit of HOPS complex)
